tyramine
Homo sapiens, DSigDB

Evidence: ChEMBL activity

Targets (1):
- HTR3A (5-hydroxytryptamine receptor 3A)
